Curated Gene Ontology annotations of one organism
Evidence codes: IDA direct assay; IMP mutant phenotype; ISS sequence or structural similarity

chorismate mutase activity (molecular function, GO:0004106)
- aroQ (Monofunctional chorismate mutase): enables, IDA PMID:8335631; enables, IDA PMID:11532214
- pheA (Bifunctional chorismate mutase/prephenate dehydratase): enables, ISS

cysteine desulfurase activity (molecular function, GO:0031071)
- nifS (Cysteine desulfurase): enables, ISS

mercury (II) reductase (NADP+) activity (molecular function, GO:0016152)
- merA (Mercuric reductase): enables, ISS

organic acid binding (molecular function, GO:0043177)
- ehpR (Phenazine antibiotic resistance protein EhpR): enables, IDA PMID:21849072

prephenate dehydratase activity (molecular function, GO:0004664)
- pheA: enables, ISS

protein homodimerization activity (molecular function, GO:0042803)
- aroQ: enables, IDA PMID:8335631
- ehpR: enables, IDA PMID:21849072

transferase activity, transferring alkyl or aryl (other than methyl) groups (molecular function, GO:0016765)
- crtB (15-cis-phytoene synthase): enables, IDA PMID:12641468

cytoplasm (cellular component, GO:0005737)
- tyrR (HTH-type transcriptional regulatory protein TyrR): located in, ISS
- pheA: located in, ISS

periplasmic space (cellular component, GO:0042597)
- aroQ: located in, IDA PMID:8335631
- merP (Mercuric transport protein periplasmic component): located in, ISS

L-phenylalanine biosynthetic process (biological process, GO:0009094)
- aroQ: involved in, IDA PMID:8335631

carotenoid biosynthetic process (biological process, GO:0016117)
- crtB: involved in, IDA PMID:12641468

chorismate metabolic process (biological process, GO:0046417)
- aroQ: involved in, IDA PMID:8335631; involved in, IDA PMID:11532214

response to antibiotic (biological process, GO:0046677)
- ehpR: involved in, IDA PMID:21849072; involved in, IMP PMID:12139622

Organism: Pantoea agglomerans
